Set: ABL1
Species: Homo sapiens
Database: Harmonizome dataset KEA Substrates of Kinases
Description: ABL proto-oncogene 1, non-receptor tyrosine kinase. This gene is a protooncogene that encodes a protein tyrosine kinase involved in a variety of cellular processes, including cell division, adhesion, differentiation, and response to stress. The activity of the protein is negatively regulated by its SH3 domain, whereby deletion of the region encoding this domain results in an oncogene. The ubiquitously expressed protein has DNA-binding activity that is regulated by CDC2-mediated phosphorylation, suggesting a cell cycle function. This gene has been found fused to a variety of translocation partner genes in various leukemias, most notably the t(9;22) translocation that results in a fusion with the 5' end of the breakpoint cluster region gene (BCR; MIM:151410). Alternative splicing of this gene results in two transcript variants, which contain alternative first exons that are spliced to the remaining common exons. [provided by RefSeq, Aug 2014] (NCBI Entrez Gene Database, 25)
Link: http://www.ncbi.nlm.nih.gov/gene/25
Set type: kinase
Association: substrate-kinase associations from low-throughput or high-throughput phosphoproteomics data
Measurement: association by data aggregation

Genes (110):
- NFKBIA (NFKB inhibitor alpha)
- ESR2 (estrogen receptor 2)
- WASF2 (WASP family member 2)
- DDX5 (DEAD-box helicase 5)
- WWTR1 (WW domain containing transcription regulator 1)
- EGFR (epidermal growth factor receptor)
- CAV1 (caveolin 1)
- DDB1 (damage specific DNA binding protein 1)
- YWHAQ (tyrosine 3-monooxygenase/tryptophan 5-monooxygenase activation protein theta)
- CRK (CRK proto-oncogene, adaptor protein)
- RAD51 (RAD51 recombinase)
- CDKN1A (cyclin dependent kinase inhibitor 1A)
- NCK1 (NCK adaptor protein 1)
- RAD9A (RAD9 checkpoint clamp component A)
- SRC (SRC proto-oncogene, non-receptor tyrosine kinase)
- CTTN (cortactin)
- ROBO1 (roundabout guidance receptor 1)
- BCR (BCR activator of RhoGEF and GTPase)
- NCOA3 (nuclear receptor coactivator 3)
- ATR (ATR checkpoint kinase)
- PLSCR4 (phospholipid scramblase 4)
- PLEKHG2 (pleckstrin homology and RhoGEF domain containing G2)
- ZAP70 (zeta chain of T cell receptor associated protein kinase 70)
- PKP4 (plakophilin 4)
- PIK3AP1 (phosphoinositide-3-kinase adaptor protein 1)
- DCX (doublecortin)
- MUC1 (mucin 1, cell surface associated)
- ENAH (ENAH actin regulator)
- PRKN (parkin RBR E3 ubiquitin protein ligase)
- GPX1 (glutathione peroxidase 1)
- YWHAE (tyrosine 3-monooxygenase/tryptophan 5-monooxygenase activation protein epsilon)
- ABL2 (ABL proto-oncogene 2, non-receptor tyrosine kinase)
- RAPH1 (Ras association (RalGDS/AF-6) and pleckstrin homology domains 1)
- ANXA1 (annexin A1)
- CTNNB1 (catenin beta 1)
- EMB (embigin)
- PPM1B (protein phosphatase, Mg2+/Mn2+ dependent 1B)
- CAT (catalase)
- PXN (paxillin)
- RIN1 (Ras and Rab interactor 1)
- MYC (MYC proto-oncogene, bHLH transcription factor)
- SRCIN1 (SRC kinase signaling inhibitor 1)
- YWHAG (tyrosine 3-monooxygenase/tryptophan 5-monooxygenase activation protein gamma)
- LGALS3 (galectin 3)
- GRB2 (growth factor receptor bound protein 2)
- ESR1 (estrogen receptor 1)
- CEBPB (CCAAT enhancer binding protein beta)
- BTK (Bruton tyrosine kinase)
- APP (amyloid beta precursor protein)
- DOK2 (docking protein 2)
- RAD52 (RAD52 DNA repair protein)
- WAS (WASP actin nucleation promoting factor)
- SHE (Src homology 2 domain containing E)
- EMD (emerin)
- RAPGEF1 (Rap guanine nucleotide exchange factor 1)
- CDKN1B (cyclin dependent kinase inhibitor 1B)
- CBL (Cbl proto-oncogene)
- STK3 (serine/threonine kinase 3)
- ACAP2 (ArfGAP with coiled-coil, ankyrin repeat and PH domains 2)
- PSTPIP1 (proline-serine-threonine phosphatase interacting protein 1)
- TOP1 (DNA topoisomerase I)
- ABL1 (ABL proto-oncogene 1, non-receptor tyrosine kinase)
- CASP9 (caspase 9)
- RACK1 (receptor for activated C kinase 1)
- SHC1 (SHC adaptor protein 1)
- CD19 (CD19 molecule)
- LASP1 (LIM and SH3 protein 1)
- JUN (Jun proto-oncogene, AP-1 transcription factor subunit)
- MDM2 (MDM2 proto-oncogene)
- PRKCD (protein kinase C delta)
- SORBS3 (sorbin and SH3 domain containing 3)
- MET (MET proto-oncogene, receptor tyrosine kinase)
- PLSCR1 (phospholipid scramblase 1)
- CRKL (CRK like proto-oncogene, adaptor protein)
- DDB2 (damage specific DNA binding protein 2)
- APBB1 (amyloid beta precursor protein binding family B member 1)
- PDGFRB (platelet derived growth factor receptor beta)
- PRKD1 (protein kinase D1)
- ERCC6 (ERCC excision repair 6, chromatin remodeling factor)
- ABI1 (abl interactor 1)
- DAB1 (DAB adaptor protein 1)
- PSMA7 (proteasome 20S subunit alpha 7)
- SPTLC1 (serine palmitoyltransferase long chain base subunit 1)
- CREB1 (cAMP responsive element binding protein 1)
- NFAT5 (nuclear factor of activated T cells 5)
- MDM4 (MDM4 regulator of p53)
- PPIAP11 (peptidylprolyl isomerase A pseudogene 11)
- PTPN11 (protein tyrosine phosphatase non-receptor type 11)
- YWHAB (tyrosine 3-monooxygenase/tryptophan 5-monooxygenase activation protein beta)
- PTPN6 (protein tyrosine phosphatase non-receptor type 6)
- CDV3 (CDV3 homolog)
- TP73 (tumor protein p73)
- YAP1 (Yes1 associated transcriptional regulator)
- VAV1 (vav guanine nucleotide exchange factor 1)
- PKD1 (polycystin 1, transient receptor potential channel interacting)
- MYLK (myosin light chain kinase)
- DOK1 (docking protein 1)
- MAP4K1 (mitogen-activated protein kinase kinase kinase kinase 1)
- JAK2 (Janus kinase 2)
- MAPT (microtubule associated protein tau)
- SORBS1 (sorbin and SH3 domain containing 1)
- TP53BP1 (tumor protein p53 binding protein 1)
- CDK5 (cyclin dependent kinase 5)
- PDK1 (pyruvate dehydrogenase kinase 1)
- TP63 (tumor protein p63)
- EP300 (EP300 lysine acetyltransferase)
- WASL (WASP like actin nucleation promoting factor)
- RB1 (RB transcriptional corepressor 1)
- MYOD1 (myogenic differentiation 1)
- ARHGAP17 (Rho GTPase activating protein 17)
